Organism: Drosophila melanogaster
Source: GTRD 18.06
Method: at least one ChIP-seq meta-cluster of the factor in the promoter, -1000 to +100 bp from the transcription start site

Bound genes (20):
- asRNA:CR46005 (antisense RNA:CR46005)
- CG14853 (uncharacterized protein)
- CG16956 (uncharacterized protein)
- CG42784 (uncharacterized protein)
- CG42815 (uncharacterized protein)
- CG43850 (uncharacterized protein)
- CG4586 (uncharacterized protein)
- cpo (couch potato)
- Drip (drip)
- dx (deltex)
- Fas2 (Fasciclin 2)
- lncRNA:CR31044 (long non-coding RNA::CR31044)
- p53 (p53)
- prage (prage)
- Ptpmeg2 (Protein tyrosine phosphatase Meg2)
- Rok (Rho kinase)
- RpL7A (Ribosomal protein L7A)
- RpS19a (Ribosomal protein S19a)
- Setd3 (SET domain containing 3)
- t-cup (tetleys-cup)

Factor: CG6765 (uncharacterized protein)
